Phenotype: decreased axial mesoderm size
Species: Mus musculus
Database: Mouse Genome Informatics, Mammalian Phenotype annotations of single-gene genotypes
Description: reduced size or deficiency of the part of the middle of the three primary germ layers of the embryo which includes the prechordal mesoderm and the chordamesoderm and gives rise to the prechordal plate and to the notochord
Identifier: MP:0012272
Synonyms: deficient axial mesoderm; reduced axial mesoderm size
Parent terms: is a abnormal axial mesoderm morphology
Child terms with annotated genes: axial mesoderm hypoplasia (1)

Genes whose perturbation gives this phenotype (3):
- Epb41l5 (erythrocyte membrane protein band 4.1 like 5): Epb41l5<lulu>/Epb41l5<lulu> PMID:15755804
- Poglut1 (protein O-glucosyltransferase 1): Poglut1<wsnp>/Poglut1<wsnp> PMID:15755804
- Prkar1a (protein kinase, cAMP dependent regulatory, type I, alpha): Prkar1a<tm1Gsm>/Prkar1a<tm1Gsm> PMID:12004056

Further genes annotated to more specific terms (1):
- Pitx2 (paired-like homeodomain transcription factor 2)
